GO term: protein transport
Species: Aspergillus nidulans FGSC A4
Database: Gene Ontology annotations
Description: The directed movement of proteins into, out of or within a cell, or between cells, by means of some agent such as a transporter or pore.
Identifier: GO:0015031
Parent terms: is a transport; is a intracellular protein localization; is a establishment of protein localization
Child terms with annotated genes: intracellular protein transport (180); protein secretion (5); retrograde protein transport, ER to cytosol (4); Golgi to plasma membrane protein transport (8); ubiquitin-dependent endocytosis (11); protein transmembrane transport (41); microtubule-based protein transport (6)
Aspect: biological process
Evidence codes: IBA biological aspect of ancestor; IEA electronic annotation

Genes annotated directly: involved in, IBA (5):
ANIA_00597, ANIA_06898, ANIA_06920, ANIA_09396, snx4

Genes annotated directly: involved in, IEA (23):
- ANIA_00725 (DUF292 domain protein)
- ANIA_00777 (uncharacterized protein)
- ANIA_01293 (vacuolar protein sorting family 37 protein)
- ANIA_02224 (retromer subunit VPS17)
- ANIA_02521 (ubiquitin-binding ESCRT-I subunit protein STP22)
- ANIA_03029 (putative AP-1 adaptor complex subunit beta)
- ANIA_03122 (ChAPs family protein)
- ANIA_03934 (ADP-ribosylation factor-like protein)
- ANIA_04589 (translocon subunit SSS1)
- ANIA_04951 (retromer subunit VPS35)
- ANIA_05519 (putative AP-3 adaptor complex subunit sigma)
- ANIA_05710 (VHS domain protein)
- ANIA_05895 (protein gdiA)
- ANIA_05950 (putative AP-2 adaptor complex subunit beta)
- ANIA_06269 (Sec62 family protein translocation protein)
- ANIA_07016 (AP-2 complex subunit alpha)
- ANIA_07682 (AP-1 complex subunit sigma)
- ANIA_07721 (translocon subunit SEC61)
- ANIA_08226 (protein podB)
- ANIA_08291 (putative AP-3 complex subunit delta)
- ANIA_08710 (putative chitin biosynthesis protein (Chs5))
- ANIA_10129 (ESCRT-I subunit protein VPS28)
- aps2

Further genes annotated to more specific terms (188):
ANIA_02461, ANIA_06258, ANIA_01089, ANIA_03454, ANIA_03375, pex6, sfh5, ANIA_03003, palF, ANIA_09526, hsp70, ANIA_06591, pex10, ANIA_04416, ANIA_06348, ANIA_01238, ANIA_02086, tim10, cdc48, ANIA_02120, ANIA_07037, ANIA_00706, ANIA_03642, pex7, ANIA_03842,
ANIA_05705, pex12, ANIA_01064, ANIA_04446, mvp1, ANIA_00906, ANIA_07731, ANIA_06738, ANIA_04056, ANIA_04207, sec13, vp16, ANIA_06058, ANIA_06531, ANIA_02418, ANIA_00165, ANIA_00576, ANIA_04547, ANIA_01105, ANIA_05020, sar1, hse1, ANIA_05127, ANIA_05912, ANIA_10828,
ANIA_04551, ANIA_02050, ANIA_08246, npl4, creD, ANIA_11344, mon1, pam18, ANIA_07481, ANIA_08719, ANIA_00831, pbsA, ANIA_01442, vps10, ANIA_04724, ANIA_04876, ANIA_02456, ANIA_05972, ANIA_07741, ANIA_05499, ANIA_04862, ANIA_03012, ntf2, ANIA_09118, ANIA_05627,
vps27, ANIA_10407, ANIA_01741, ANIA_04450, tim50, ANIA_05482, ANIA_04281, ANIA_07602, tom40, ANIA_10034, ANIA_02474, ANIA_03576, pam17, pex20, ANIA_03434, sec23, ANIA_08795, pex14, pam16, sly1, ANIA_03643, ANIA_08194, ANIA_04499, pex1, ANIA_00244,
ANIA_06143, ANIA_00417, ANIA_06734, ANIA_04915, bro1, nap1, ANIA_00922, ANIA_06493, AN5812, ANIA_04053, ANIA_04961, ANIA_03026, ANIA_08222, nic96, ANIA_09109, erv25, ANIA_05588, ANIA_00559, ANIA_06006, sec17, ANIA_07360, ANIA_05536, arfA, snf7, hulA,
apyA, ANIA_00819, ANIA_04293, ANIA_03098, AN0122, ANIA_00634, ANIA_01352, ANIA_01283, ANIA_01401, ANIA_11123, ANIA_02238, ANIA_01177, tlgB, ANIA_04580, ANIA_04612, acnA, ANIA_09105, ANIA_06080, pex19, ANIA_01973, ANIA_04886, ANIA_02222, ANIA_01223, ANIA_10404, ANIA_04633,
ANIA_01190, tim44, ANIA_02281, ANIA_00143, ANIA_02686, tim21, ANIA_10215, ANIA_00806, ANIA_08488, kapA, ANIA_02164, ANIA_08059, ANIA_03080, snx41, sec24, digA, ANIA_06915, ANIA_00697, ANIA_10159, ANIA_10849, ANIA_01892, ANIA_02438, ANIA_03302, ANIA_05453, grpE,
ANIA_10112, ANIA_00926, ANIA_04463, ANIA_00056, ANIA_05717, ANIA_02169, pex13, ANIA_07106, ANIA_01154, ANIA_10754, ANIA_05641, ANIA_06627, tom70
